# peptidyl-proline dioxygenase activity

Organism: Saccharomyces cerevisiae S288C
Source: Gene Ontology annotations
Aspect: molecular function
Evidence codes: IBA biological aspect of ancestor; IDA direct assay; IEA electronic annotation

Catalysis of the reaction: peptidyl L-proline + 2-oxoglutarate + O2 = peptidyl hydroxy-L-proline + succinate + CO2.

Genes annotated directly (1):
- TPA1 (oxidative DNA demethylase): enables, IDA PMID:24550462; IDA (has input RPS23A; has input RPS23B) PMID:24550462; IDA PMID:31320474; IBA; 1 more

Identifier: GO:0031543
Parent terms: is a 2-oxoglutarate-dependent dioxygenase activity; is a catalytic activity, acting on a protein
